Organism: Mus musculus
Source: miEAA, miRBase Seed family mature

microRNAs (1):
mmu-miR-1930-5p

microRNA set: CCUCCAU
